DisGeNET Gene-Disease Associations
Organism: Homo sapiens
Source: Harmonizome
Gene-disease associations sourced from curated repositories, GWAS catalogues, animal models and the scientific literature

Noninfective Neonatal Diarrhea: EPCAM
Needle Phobia: MTX1
Sebaceous Adenocarcinoma Of Eyelid: BCL2, SIAH1, TP53
Diffuse Melanocytosis: BRAF
Markedly Reduced Food Intake: GHSR
Choroidal Detachment: APOA1, RBP4
Disorder Of Ejaculation: ETV4, GRP, PRL, SLC6A4
Abnormal Motor Neuron Morphology: SCP2
  Any structural anomal that affects the motor neuron. (Human Phenotype Ontology, HP_0002450)
Infanctile Encephalopathy: SCO1
Multiple Hemangioblastomas: HIF1A, NDRG1
Mitochondrial Hepatopathy: DGUOK, LRPPRC, PYGM, SERAC1
Pleural Plaque: CXCR3, IFNG, KLRC4-KLRK1, KLRK1, NCR1
Proopiomelanocortin Deficiency: MC4R, POMC
Retinal Lattice Degeneration: COL2A1, COL4A4, KMT2B, RPE
Pentosuria: DCXR
  Pentosuria is an inborn error of metabolism which is characterized by the excretion of 1 to 4 g of the pentose L-xylulose in the urine per day. (Orphanet Rare Disease Ontology, Orphanet_2843)
Septic Toxemia: CLDN4, FGF14, MYCBP2
Primary Atypical Pneumonia: MBL2, SARS1, SARS2
Mumps Meningitis: C3
Intravenous Bisphosphonates: ESR1
Small Plaque Parapsoriasis: TSPYL2
Refractory Angina: LPA, PROM1, VEGFA
1Q44 Microdeletion Syndrome: HNRNPU
Retraction Of Tympanic Membrane: MMP9
Crumpled Ear: FBN1, FBN2, LONP1, PACS1, PCGF2, UNC80
  Distortion of the course of the normal folds of the ear and the appearance of supernumerary crura and folds. (Human Phenotype Ontology, HP_0009901)
Indolent Ulcer: IL1B, TGFA, TNF
Genetic Lipodystrophy: AGPAT2, GZMB, GZMH
Lower Airway Obstruction: IL10
Chlamydial Urethritis: CCL18, CUL9
Superior Semicircular Canal Dehiscence Syndrome: CDH23, HMX3, NTN1
Left-Sided Breast Neoplasms: CYP19A1, TGFB1
